Organism: Mus musculus
Source: MSigDB 2026.2.Mm, Mammalian Phenotype Ontology

Members (5):
- Cap2 (cyclase associated actin cytoskeleton regulatory protein 2)
- Lmod2 (leiomodin 2 (cardiac))
- Mybpc3 (myosin binding protein C, cardiac)
- Smarcd3 (SWI/SNF related BAF chromatin remodeling complex subunit D3)
- Ttn (titin)

Set: MP_ABNORMAL_M_LINE_MORPHOLOGY
any structural anomaly of the band in the center of the H band that contains proteins that crosslink the thick filament system (myosins) and the M-band part of the elastic filaments
Exact source: MP:0004094
